Organism: Homo sapiens
Source: DSigDB
Evidence: approved drug, PubChem bioassay activity

Targets (11):
- CTDSP1 (CTD small phosphatase 1): IC50 7.184 uM
- SLC15A2 (solute carrier family 15 member 2): Ki 29.0 uM
- BAZ2B (bromodomain adjacent to zinc finger domain 2B): Potency 31.6228 uM
- PRMT1 (protein arginine methyltransferase 1)
- VDR (vitamin D receptor): Potency 14.1254 uM
- TACC3 (transforming acidic coiled-coil containing protein 3)
- ARNT (aryl hydrocarbon receptor nuclear translocator)
- MAPT (microtubule associated protein tau): Potency 28.1838 uM
- PLK1 (polo like kinase 1): Potency 26.6795 uM
- CHRM1 (cholinergic receptor muscarinic 1)
- GLS (glutaminase): Potency 11.2202 uM

Compound: cefaclor
